RELB (RELB proto-oncogene, NF-kB subunit) (part 6 of 6)
Homo sapiens, GTRD 20.06

Method: at least one ChIP-seq meta-cluster of the factor in the promoter, -1000 to +100 bp from the transcription start site

Bound genes, continued:
CELSR3, ENSG00000282827, ENSG00000267422, AC008686.1, ANKRD34A, AC024267.6, PSMD13, PUM3, SCAMP2, ENSG00000204060, TTI1, AC004233.1, AL008635.1, ENSG00000271099, LOC100419713, PEA15, AC106739.1, TRIP10, ENSG00000260669, MICAL3, ATF4, THOC3, ZNF649, FABP5, AC008494.3,
FBXO16, TRPC6P5, NIPSNAP2, ENSG00000251131, SLURP1, CLN6, RAD51D, ERF, FABP5P5, GRAP2, CRYBB2, DUSP26, ENSG00000224616, VNN2, MIR3680-1, ENSG00000239207, SLC41A3-AS1, ENSG00000278454, AFG3L2, SPRED2, GRAMD1C, TTLL1, ZNF432, CLCN7, ANKRD39,
TIGD1, AC004917.1, AC011455.1, RETREG2, RPL17P34, ENSG00000249840, UTP15, SKA3, CFAP70, P2RX6, CKB, ENSG00000246323, RBKS, SF1, TMEM248, POLL, TSPAN33, TNKS2, ENSG00000276302, DYSF, TPP2, ENSG00000279065, SPTLC2, PHB2, ZNF384,
BCL6B, ODF2, ENSG00000271418, ITGB4, SLC9A5, AL139099.1, OXSR1, DGAT2L6, ZSCAN31, TRAPPC4, LOC101060000, LRRC8C, ENSG00000263082, NFIA, FAIM, SZT2, WRN, SOCS3-DT, MIR4733HG, PASK, CAP1, INTS15, CD86, RAD9B, NCBP2-AS1,
RPL21P56, GRPEL1, NOTCH4, ENSG00000272869, CCNI2, CACYBP, ENSG00000222438, ENSG00000170919, MTATP6P26, MAPRE1, CSF3, DNAJB11, DPYD, RBM18, VPS53, WDR74, MIR3665, PLEKHM2, FRA10AC1, RPS27, PCNX4-DT, SHMT1, NAA35, UAP1L1, AC093916.1,
LANCL1, IPO9, VMA22, COLGALT1, MOGAT2, DPH5-DT, ENSG00000251648, TRAF3IP2, ANKRD27, FBXW4, AL021707.3, ZNF341, CILK1, IKZF4, KRTAP2-4, LINC02391, SAMD10, ENSG00000255505, B3GNT7, AP005264.4, ASIC1, TSPAN11, LIX1L-AS1, LOC112268032, PRKCB,
WDFY3-AS2, AC068389.2, ENSG00000238094, CCT5, LRRFIP1, CSRNP1, MASTL, KCTD14, PAQR8, XPNPEP1, ENSG00000251187, AC106028.2, ZNF169, CAMK2D, MIR3166, PRND, LRRC47, CCNG1, ANKRD12, ENSG00000277828, MORC3, FRMD8, GNL3, CCDC146, EIF3F,
ATG4A, DUSP14, SURF1, ELMOD2, RNASE11, N4BP1, CDCA3, STK4, MRPL38, SULF1, ALOXE3, FSCN2, MIR196A1, ASTE1, LOC100500719, POPDC2, ENSG00000279781, ANG, RTEL1, CCDC42, SASS6, LINC00853, MAPK4, SIPA1L2, C1orf159,
TZMP1, RNU6-819P, EHBP1L1, ENTPD1, IQGAP2, EPOR, FAM156A, CYTH1, DLX4, CEP15, JADE3, TLR6, INPP4B, LUZP1, MCRS1, SLC9B2, ENSG00000226441, ZBTB37, CYTH3, ENSG00000268870, TMEM158, AC011815.1, ENHO, RBM27-POU4F3, NUDT4,
RN7SL363P, MTG1, TUBB6, ZKSCAN3, ENSG00000225943, RNU7-22P, GOT1-DT, ENSG00000272525, MIR6821, KPNA4, HIVEP3, SEPTIN7, AC018926.2, TFE3, ST3GAL1, PPM1L, PCSK1, CHURC1, CATSPERB, OSBPL10-AS1, PYROXD2, ZNF276, NFE2L1, NR4A3, DOC2A,
HYCC2, C17orf100, PARD6A, MACIR, IRF3, PARP12, CHD3, RIC8A, OGG1, SNHG20, TMEM250, SLC7A4, ARHGAP21, RGS14, ENSG00000225880, RN7SL36P, SEPTIN9, NIP7, SLC38A4, RPL29, TMCC1-DT, RABGAP1, LOC101927702, RASA2, LINC00158,
PCBP1-AS1, ZSCAN2, TM2D1, AF111167.1, RFC2, PIKFYVE, SRSF3, SLMAP, PTAR1, SH3BGR, SYNRG, ABLIM1, CNIH2, CHMP4A, MPO, REL-DT, ENSG00000267174, TSPAN3, ENSG00000256196, NCOA5, AP1S1, ZBTB26, GADD45B, CANT1, KRT8,
CCDC120, RAX, RPS13P3, POLR3H, DOK2, KMT2A, PARVA, ENSG00000268061, UTP11, LRP6, POLA2, RN7SKP175, BX284668.6, FMNL1, AC018450.1, PSMD11, ENSG00000218018, C10orf55, MCRIP1, ENSG00000272980, AIDA, KDELR1, GRK6, ATP5MF-PTCD1, BTG2,
GEMIN4, HLA-DRB1, FN3KRP, MTERF2, ENSG00000257489, NKAIN2, TF, SDF4, EGFLAM-AS4, AL355297.3, RUSC2, CCT7, EMG1-1, SNORA26, FAM43A, SOWAHC, DYRK1B, NEK1, DUSP5, PPWD1, PPHLN1, UBC, CYP17A1-AS1, RNF115, GMPSP1,
NUDT13, ENSG00000275294, HELZ2, OPA1, DUSP10, GPR84, ZBTB8A, NR4A1, BCOR, MVP, VIRMA, AC108868.2, EEF1A1P23, FAM131B-AS2, C5orf15, SMG9, WDR18, MIR124-2HG, MEF2D, FAM86JP, SNHG26, CCT6B, ENSG00000237517, BTBD3, PCNX2,
MIR301B, FUT8, DTWD2, PDCD1LG2, GPALPP1, ENSG00000144785, ZNRF3, ENSG00000269352, PRDM10-DT, CDKN2A, XNDC1N, ABCD4, PRDX4, ENSG00000247570, ENSG00000233444, CPB1, ZBTB40, ENSG00000260282, PROSER2, RRP15, ZNF16, LITAF, MRPL45, ENSG00000250299, AAMDC,
SCRIB, ZNF570, MYC, AC125421.1, ARHGAP12, SOCS3, GEMIN6, MIR365A, WDR55, AP000786.1, VCPIP1, AVPR1A, COCH, SULT6B1, ANKRD42, FKTN-AS1, GLRX3, TRIM14, TRAF2, PKN2, FBXW5, FCSK, DPF2, MKNK1, GBA2,
DENND2B, ENSG00000277602, STKLD1, SUGT1P1, LOC105376892, BMAL2, HSPB1, CSNK2A1, TNPO2, GINS4, TCEANC, RPSAP35, SNORD15A, DYRK4, ENSG00000175779, NDUFB9, KBTBD6-DT, RAB11FIP4, HLX, NEDD4, H2AC25, XKR9, C4orf33, SLC35F2, EI24,
PURB, ENSG00000277124, PRR14L, CHD8, PLS1, ZNF816-ZNF321P, CTRB1, ALS2CL, ENSG00000255921, PCNX1, LAPTM5, SH3TC1, FAM193A, KIF3C, AC092069.1, ECE2, RNF216P1, RNASEH2C, Z94721.1, DNAL4, BARD1, BCO1, LAMB2, GABPB2, SMIM36,
STX6, FDPSP9, ENSG00000236200, SNORA16A, TMEM201, ENSG00000266929, DDX19A-DT, MBLAC1, TBC1D31, MAFF, LINC01359, DOP1A, LCN10, ENSG00000237854, ITPR1, KIF18A, LRRC43, UBE2D3, MIR550B1, CCDC126, ATP1B1, AC018521.6, ARHGAP42-AS1, DNLZ, NDFIP1,
UFD1, PTDSS2, PET100, CHDH, CEP89, LYRM4, ASMER1, ADGRB1, ENSG00000224666, ENSG00000225642, ENSG00000253666, AC006299.1, UBL5, ENSG00000275772, POLR2E, ENSG00000260608, RNU7-138P, NAB2, HNRNPAB, FKRP, ENSG00000256311, HASPIN, MAP9, FMR1-AS1, EPS15,
ZBTB11-AS1, ENSG00000271029, PTGES3, NEK10, ENSG00000257433, Z98749.1, KCTD18, LINC01961, RBMS3, RGS20, GTF3C5, CDC42EP5, FBXL17, NFKBIL1, KLF2-DT, LTA4H, IQCH, ZNF114, ENSG00000229989, PSMA2, WDR4, LMTK2, CMC2, LRP8, S100A6,
ANO8, ATP5PDP1, LOC124906892, CNOT6, ENSG00000225797, C1QTNF1, SNORD58B, GDF5, SNORD25, TMTC3, C5orf47, LNX2, ECI2-DT, SYN2, ENSG00000232065, DDX52, LAT2, SUPT7L, AKAP3, FIZ1, AC004156.1, KRIT1, ZFX-AS1, SF3B1, PGGHG,
RDH8, TRMT13, EPHA4, CXCR5, SLC12A2, ENSG00000255145, METTL24, SSX2IP, MAP1LC3B, ZRANB2-DT, KIAA1191, ZNF136, ENSG00000266397, GRK5, LOC100130731, DRD4, NOP35P1, PPIL3, ARHGAP5, ENSG00000230084, TMEM11, CCDC15, HDDC2, MIR4530, ZMYND8,
SLC49A4, CHST2, PTRH2, APOBEC3F, ENSG00000275502, UNG, ZKSCAN4, FAM187A, THOC7, AC010333.3, ZFYVE26, ALG9, ENSG00000256377, ENSG00000196826, AKAP8L, MBTPS2, CEP68, BRD10, NDUFB2-AS1, SPNS2, SELENOO, GORAB-AS1, TFEB, HIF1A-AS3, CNOT2,
YME1L1, PRCD, C3orf62, NKAPD1, PRKCI, SLX4IP, ENSG00000257514, PRUNE1, AC090844.2, PPOX, AL158152.2, ENSG00000228393, OR51E1, LMNB2, ANKRD42-DT, RNU6-354P, XPR1, MX2, GUCY1B2, CAPZA2, AC011468.5, ARHGEF2-AS2, ATP13A2, ALDH9A1, TBC1D10C,
THAP9-AS1, ZNF20, NNT, ENSG00000227543, MSH5-SAPCD1, ENSG00000248682, ENSG00000254454, RAB3GAP2, CCHCR1, RNF5, MIR3190, CARNMT1, LOC124900521, FBXO30, ENSG00000272916, BEND7, ARHGEF1, VPS13A-AS1, ENSG00000229101, NSUN4, AMER1, RFX2, ZNF25-DT, TRIB2, SLC67A1,
TRIM4, MIR4290, MIR6877, MIR153-2, VTA1, FAM3A, CD19, CALR, GAD1, ZNF692, MYO6, GGA2, GNPAT, CGGBP1, LINC02863, ENSG00000224086, RN7SL2, CFAP298, NDE1, ENSG00000174840, RER1, ST6GALNAC6, RSRC1, CACUL1, CEP250,
SSUH2, POLG, ST3GAL4, RAD21-AS1, SAMD15, EIF5B, TGS1, GEM, MIR130AHG, VPS33A, GALNT11, VDR, SLC3A2, DDX54, HACL1, RAB6D, IFT80, TFIP11-DT, DAPP1, ZFR2, Z99774.1, RYK, AVPI1, SMO, GCNT1,
AC012574.1, CISD3, HMGB3P22, XAB2, RPH3AL, DOCK7-DT, CANX, RPS10-NUDT3, MIDEAS, BCAS3, NOC3L, ENSG00000224858, RNASE6, ENSG00000219703, ITGB5, SLCO1B3, LOC124904701, ZBED1, TBCD, LRRC46, ENSG00000267591, ENSG00000228037, ARL13B, GBP4, MYCBPAP,
PSMD7, CAPN12, ENSG00000251193, HSF1, TRIM52, ARMC5, C5orf52, AC242426.2, UNKL-AS1, AC005332.4, ZBTB9, CENPF, ENSG00000267750, RSPO2, ENSG00000235910, LIMK2, GALNT4, MT-ATP8, JAG2, ENSG00000267179, NRG2, CBX4, HTR3D, RNF138, RNF111,
PRRG2, ANKS1A, PGBD1, MIR762HG, ZMYM4, ISG20L2, SUPT3H, SEPTIN4, PARK7, MRPS18B, NAA38, CD63, TICAM1, CCDC102B, AL356488.2, MINCR, SPINT2, TRMT61B, NTPCR, HAPSTR1, TRAPPC10, AC104964.3, NAA30, C18orf32, APBB1,
ZNHIT2, ENSG00000223745, FNDC1-AS1, NOTUM, PLAGL2, CTCF, GIN1, MIR210, MRPL20-AS1, DCAF7, APOL2, RAP1A, BTBD6, ABHD6, KLHL36, ITGB8, LINC02168, ENSG00000237054, ANAPC4, PPME1, MSANTD2-AS1, ENSG00000216775, RPL32P23, RNU2-17P, GOLM1,
EIF2S1, GTF3A, MEF2C, AC093297.1, PITPNM3, AC135050.5, AGGF1, XYLT2, PLIN3, LTBP3, RFTN1, MICU2, CHCHD10, KBTBD4, SND1, H2BC14, ENSG00000248821, ACTN1, AL583810.1, FAM157A, AC018557.1, AGL, ENSG00000254106, RAB11B, ST7L,
TNFRSF19, CAP1P2, ZBED4, ENSG00000279140, STK24, ENSG00000270024, CNGB3, ENSG00000254635, SPATA4, SYT6, CA11, COL13A1, TTC5, P2RY8, ENSG00000280303, ARHGAP11A, ENSG00000270504, SPOCD1, AC104532.2, SAMD8, PLEKHB1, ILKAP, TRIM38, NRBF2, ZNF501,
ZNHIT3, ENSG00000224311, GPR87, MAP3K8, RTF1, OAS3, LOC101926907, CACTIN, TOM1L1, ENSG00000278914, MCAM, CCDC102A, ZGPAT, ENSG00000166272, HM13, EMC1-AS1, LILRB4, FAM21EP, NMRAL1, FDX2, ENSG00000225938, GPRIN2, YARS2, ENSG00000228352, ENSG00000249572,
ASAH1, AL139161.1, GDPGP1, PRKCD, GPR55, SEPTIN2, DDX41, ERO1B, ENSG00000263934, AC011731.1, CEP97, CLOCK, ENSG00000262879, KIF23, FRMPD3, DEK, AC134682.1, LINC01980, SEPTIN7P2, RNA5SP320, ENSG00000254829, MGAT2, PEPD, FNIP1, FAM86HP,
AC011511.3, CLPTM1, WASHC2FP, MIR548AW, PLAA, ENSG00000246263, FBXL18, ATE1, TLE4, SIRPG-AS1, MIR4449, ARFGAP2, ANO9, SOCS5, GART, PIN1-DT, CARS2, SMIM15, ENSG00000267322, CBX8, TAF4, INAFM1, VAV3, SATB2, MIR6728,
ULK4, UGT2B26P, ZNF829, CHMP1B, CCDC124, DNAJC10, ZDHHC7, NRSN2-AS1, LINC01116, MTHFD2L, CYS1, OR5B3, ENSG00000227925, LINC01890, ZNF407-AS1, IGSF9B, ENSG00000253125, RNF4, TOGARAM1, ENSG00000220412, TMEM223, PDK3, PLXNA3, CEP85L, NELFA,
FCF1, BAG5, ZNF850-DT, AC008622.2, PHF24, RCN3, ENSG00000237955, IFT27, CHMP1A, APOBEC3H, MCCC1, PAM16, ANO6, TGIF2-RAB5IF, KIF26B, LSM3, FKBP8, RCCD1, POM121L2, TDP2, LINC02018, PCNX3, SNHG29, ENSG00000280852, ENSG00000236445,
RNU6-502P, SEC11C, ACSL1, PDRG1, SELENOP, ENSG00000253924, IBTK, LINC02288, MIR1915, NAPRT, NOL11, POGK, CCDC3, AMDHD1, RMP64, AC097358.2, MIR3945HG, TMX3, NUDT16, ENSG00000274326, ENSG00000279122, ZNF264, ENSG00000245261, STOML1, ACBD5,
LINC01126, AC022098.2, GPR108, ENSG00000228590, LOC100420532, ZNF485, BAHD1, LINC-PINT, SLC39A8, NT5C3B, SRSF7, CENPT, LTB, C1orf35, AL109945.1, ENSG00000250159, PANK1-AS1, PDXDC1, PAOX, UBE2A, LINC03146, ENSG00000223734, COPS5, AL137802.2, IFT70A,
SYNCRIP, FKBP1A, MICOS13, GNAO1-DT, FIP1L1, BRAF, RHBDD2, LOC105376314, MYNN, ENSG00000267699, DNAJC16, DYNLT2, OCIAD1, PIP5K1A, ACHE, CLTC, OR5H15, CHMP7, EIPR1, MAPK9, OR5D15P, DCUN1D4, CDC23, ITPK1, RASA1,
CRK, LEMD2, JMJD4, SOX2-OT, MON2, EOMES, AC068898.1, TOMM40, PIBF1, PRPF38B, TANGO6, ENSG00000258623, TRAFD1, AP000892.1, TPRA1, TP73, CELA2B, THAP9, TGFB3, AC011747.2, SOCS2, RNF6, COL18A1, DNPEP, AP005329.3,
DAPK1, P2RX1, LHFPL5, ENSG00000234680, ASB1, RNU6-107P, P2RX5, ENSG00000261349, COPS7A, CIMIP7, TMED10, ZNF506, TNRC6A, PNP, EZR, ENSG00000228492, RPL26L1, KIN, AMMECR1, DNER, GADD45A, SNORD45C, ITGA9, USP24, RPL36,
TNFRSF10D, ILRUN-AS1, AC024267.3, CENPB, CDK4, LOC124902453, CACNA1G, ENSG00000226510, ENSG00000272524, KLHL7, AC009118.2, GABPA, RPL36AL, LINC01410, HYKK, ENSG00000273297, SLC25A1, SMAD1, CCDC66, ENSG00000064489, ATF6, ENSG00000272384, TTC17, AC093249.2, TUBGCP3,
RAB19, ORAI1, PARVB, SLC10A3, EPDR1, FRG1, OSBPL7, SYNGR2, ARNT, GLRA2, THEM5, ZFAT, SIKE1, H3P33, SLC35G2, MCM7, REG3G, GAS2L3, AC112219.2, SLC7A11, CSHL1, ESAM, ALS2, EMSY, PTGIR,
PLEKHG5, EIF4B, ENSG00000270149, PAIP1, GPR132, YY1, ENSG00000254854, CPSF7, LOC100422633, STRN, DZANK1, AP003354.2, RO60, PDE4D, CBFB, GRIN1, ZNF507, CDRT15P3, SPRY2, LOC105378482, ENSG00000179141, RN7SL273P, ENSG00000259467, ATXN2L, NDUFA11,
SNORD115-16, GLUD1, AC092944.1, CTPS2, RBM33, SLC25A40, MAZ, PPM1K-DT, AGPS, NDUFC2, ZNF26, MTNAP1, MIR933, POFUT3, NONO, FOS, BICRAL, TTC9-DT, BBS12, ENSG00000250074, TBCK, ENSG00000235237, KPNA6, SH3D19, URM1,
TSPAN1, RNU6-508P, IL2RA, RPA3, FAR1, GPR15, SLC16A1, PRKCZ, ZP3, BCDIN3D-AS1, IGFLR1, NEURL4, IKBIP, MSTO1, C6orf15, GALNT10, CISD1, COX6A1, PYM1, LINC02846, MCM4, AL158832.1, ZFAND2B, SEC31A, DPP4,
TMT1A, PRPF40B, PLOD3, ENSG00000244753, PREP, ZFAND1, ZNF227, ATP6V0A2, TUBA3FP, ENSG00000262633, DLGAP1, PLSCR1, ENSG00000249520, TSLIG3B, AC004471.1, XIST, CAPN14, RN7SL784P, UBE2V1, MAP4, ENSG00000272994, SNTB2, CAPZA1, RPS29, ERICH6-AS1,
MIDEAS-AS1, LPAR3, AC011601.1, COG4, LOC105371062, LOC100128939, NUP62, HEMK2, MAP3K9, SETD6, CHD9, CAPN8, MIR3928, ZNF592, CENPN, C8orf33, ZDHHC12, CR936218.1, PPP2R1B, IL6ST-DT, PRRG3, PHF20L1, TPRN, DNAI2, MC5R,
GATM, ARID1B, ENSG00000255568, RRS1-DT, ZNRF2, TMEM126B, FABP6, ASPHD1, SUSD3, FGFBP2, SLC2A8, C5orf22, AC015795.1, TMEM150A, TAOK1, SNORD27, STT3A, HMBS, CCNP, C2CD4A, ANKRD55-AS1, APOLD1, PSMG3, FBXW8, PSMA6,
YBX1, ZNF407, ENSG00000278324, MORF4L2, AC011726.3, LOC100506474, MTRF1, TDRD12, ZNF703, CCZ1B, ING3, PRPF6, RPL26, SENP7, CDK17, ZNF34, AQR, SARNP, ENSG00000263020, HNRNPC, EBI3, NIPA1, SLC11A2, PCED1B-AS1, SYNGAP1,
ARF5, RAC3, RPL11, TTLL4, ZNF274, COPRS, TNKS2-DT, ENSG00000239792, PYGB, AP002433.1, ZNF747-DT, AC005342.1, COA6, TOR3A, LINC02532, AC245884.8, ENSG00000228265, EMG1, LINC01600, AL161937.1, MUCL1, MRPL37, MRPL40, NUBPL, ENSG00000258072,
CORO6, PCDH8, IFT46, ZNF793, MDC1, ATP5F1D, ZC3HC1, ZFPL1, ENSG00000224441, PSD4, CALHM2, GOLGA8B, ENSG00000227671, AC013394.1, REL, TANC1, ACAP3, CENPE, ENSG00000278861, C1QTNF5, MYH9, RAMAC, TTC19, AP4M1, NEDD4L,
CLIC6, KLRK1, PRORSD1P, ASB8, EWSR1, OTUD4, SDHA, ZBBX, ENSG00000275359, TPM2, C2CD2, CHST12, UTP18, NINJ2, PFKFB2, PIK3R5-DT, ADI1, GSKIP, MAMSTR, PHB1, MIR2113HG, MAP4K3-DT, CDHR2, ZNF28, ENSG00000283321,
OPTN, RPS10, ENSG00000279584, RTN2, LINC00463, TRIM68, AC022144.1, ZNF674-AS1, MT-TY, MDP1, WDR53, CRYGS, LEPR, ENSG00000228242, SLC33A2, SMAD5, DNM1L, ENSG00000265799, GLS2, ENSG00000261039, MBOAT7, RRAGA, HNRNPUL2, STARD9, PRKCQ-AS1,
EFCAB14, ENSG00000186301, ZNF438, MESD, RPL14, STARD4, HSF2BP, NEK11, TMEM43, OIP5-AS1, EDEM3, VPS35L, CENPP, SPRY3, IQCF2, CYP4X1, SLC35A1, MIEF2, ZNF564, DDX19B, MED28, ADA, NABP2, ENSG00000278050, CORO1C,
PPP4R3B, ENOPH1, EFCAB11, OPLAH, GBP6, MIR193B, MPV17L2, MFSD8, GDE1, WAS, GPX4, PALD1, PARP14, RNA5SP224, HYAL3, RAB11FIP5, NARF, GMCL1, DBNL, LOC101927793, M6PR, ENSG00000228274, MED12, TTF1, ENSG00000205464,
RELL1, DTD1, C1orf167, RNU6-511P, CDK14, LOC107986837, WAC, TAP1, SCYL3, MAGEH1, EIF4E3, RPSAP46, LINC00426, ENSG00000275198, RPL3P6, HOXA-AS3, RAD51AP1, ENSG00000220267, TINF2, MIR3686, RPS23, ZNF417, ENSG00000269307, LOC100419515, ENSG00000234076,
C1orf122, PLEKHG2, AC092747.1, CREB3, CZIB-DT, ENSG00000235420, PPIE, SYPL2, ZNF283, MELK, STK33, CALCB, MED24, CYP39A1, NELFCD, MYO3B-AS1, ZER1, ZNF284, TNS1, ENSG00000270604, ARHGAP4, SEPHS1, RNF157-AS1, ANKRD46, LOC101927839,
YIF1A, GSDMD, GSDMB, VPS13C, ENSG00000272822, SNRPF-DT, AC018653.1, TMEM35B, CRAT, PCYT1A, APCDD1L, ISX, TBC1D4, TAF5, FCHSD2, NARS1, ZNF540, ENSG00000276664, GMPR2, TRMT11, CHD9NB, SUGT1P4-STRA6LP-CCDC180, ZNF805, INPP5K, PRKRIP1,
AL449423.1, HEATR5A, AOPEP, FAM81A, TNFSF14, ENSG00000230555, PHEX, ADAT3, BLM, LOC124900243, RPRM, DENND11, CTBP2, MTCO3P2, TACR2, AC002470.1, SORBS1, ENDOU, RND1, ZNF446, PRKACG, NME3, CDK2, RNF11, MBNL3,
UTP14A, AC044849.1, PAICS, WASF1, ENSG00000223478, ENSG00000253535, MICB, KCNH8, ENSG00000270552, MARCHF2, ENSG00000238063, CEBPG, PYCR1, TFG, ENSG00000269749, ANKS6, KCNH3, RBL1, ARID4A, DNAJC19, GKAP1, FNDC3A, ZNF568, CYP1A1, MACF1,
LOC101927018, CASP10, ITGAE, PCMTD1, ENSG00000249096, ENSG00000260861, PCNP, ENSG00000277511, DDIAS, RANBP9, ENSG00000225422, PAIP2, AP001107.5, GOSR1, AC008738.1, ENSG00000248278, ODAD1, RMI1, ENSG00000237980, ZNF419, CORO1A, TYW5, ENSG00000211491, PVR, AC026691.1,
TM9SF3, ATP6V1G1, BDH2, THAP1, ENSG00000256164, ARNT2, ZNF57, PPP1R14B, RNU1-1, PLD1, KL, ENSG00000277694, FAM204A, PRRT3, HGSNAT, ENSG00000259375, TCEAL5, ZNF212, SOX12, MGAT1, ZSWIM4, ENSG00000235181, SLC7A6, KREMEN2, KPNA5,
ENSG00000234350, MFSD12, POP7, PRRC2B, ENSG00000232546, CDK7, RNVU1-15, CHRNE, LYSMD1, ENSG00000277460, ABHD16A, ERGIC1, CD300A, ITGA5, ENSG00000274114, ENSG00000280734, ZNF669, CDIP1, ENSG00000242735, CCNYL1, TMEM18-DT, DCAF8, ACTR1B, BLOC1S2, WWC3,
PSIP1, GRWD1, ENSG00000182057, FKTN, SPRED1, CCDC61, ICAM2, ZNF575, OPTC, TMEM234, IGSF3, GPR78, PKD1-AS1, RN7SL473P, STIM2-AS1, ANKRD54, ENSG00000258465, PCDHGB2, DHX30, PGLYRP2, COQ4, LINC02980, RPN2, ARL6IP5, AC245140.2,
SLC25A10, ZNF583, AC106798.1, AL844908.2, NPM2, ZNF736, AC093010.2, AC008572.1, RNU7-70P, CHILL1, AC004803.1, ENSG00000276528, VPS33B, C12orf57, CD34, ACSL4, GTF2H4, SP3, CCDC148, SFTPA1, TTBK2, INTS12, ZCRB1, IFI30, RPL7A,
TOR1B, PLCG1-AS1, FCRL3, TUBA1C, MT-TS1, RNU6-742P, LOC124902860, MATR3, MED27, TXNDC11, ENSG00000214439, TMEM9, PGGT1B, ZSCAN30, RPL37, ENSG00000217825, MIR1185-2, SCARNA16, DUSP2, ENSG00000238279, CMTR1, IL10RB, TYW1B, MAP3K13, INIP,
GPR141, ETF1, SNORA13, ARL6IP1, MCAT, FNTA, DGKG, E4F1, ORAI3, YRDC, ENSG00000234311, GALNT9, HOOK2, LHFPL1, KCNC4, RNU1-103P, TNFRSF10A, AC007639.1, MT-TW, NRARP, PTEN, TMEM184B-AS1, LRIF1, AP001437.1, ENSG00000255760,
WHR1, ZNF770, POMT1, ENSG00000259164, IFT172, NTAQ1, PRPF38A, ABCB7, ZBTB38, ENSG00000256742, LRBA, LINC02026, RBM12B, IGHV3-63, GLP2R, PKP4, WAPL, ENSG00000260493, BTBD9, MCPH1, WIZ, ATP13A4, NR2F2-AS1, LY6G5C, RBFA,
NFIA-AS2, RPS6KA4, TNFSF13B, EEF2, MIR6790, UBALD2, TTC31, LINC00881, LINC02523, TRAF6, CCNG1P1, ENSG00000263370, VWA7, SLC22A5, A2M, ZBTB14, TMEM141, ESAM-AS1, AL033528.2, PDHX, ZNF343, MIR759, ENSG00000237352, ENSG00000258982, ZSWIM7,
TCAIM, NOC2L, TTLL11, ENSG00000258793, NYAP1, PTPRC, SELENOW, CSTPP1, YIPF4, CFAP45, MIR1302-3, HMOX1, FOXF1, LIN52, SLC25A5-AS1, PRDM15, SETD5, DOK3, ENSG00000267852, ENSG00000229922, SH3PXD2A-AS1, SPATS2, MAGEB1, CFAP184, CFAP36,
ENPP3, SLC25A32, TPMT, BABAM2, YWHAZ, VCF2, UFSP1, AC125494.1, NCKAP1, TUBB8P5, LOC124900555, H2AC4, DLG3-AS1, LENG9, TET2, CA3, ACTRT2, ADARB2, RIOK3, LINC01962, PAPOLG, ZNF12, LRRC1, TMEM63A, HNRNPH1,
ENSG00000267519, C10orf143, ENSG00000177822, ENSG00000272663, SCARNA2, PACRG-AS3, FGFRL1, SLC25A16, ZSCAN12, AC245014.1, DNAJC4, NUP43, TSNAXIP1, GOLGA8A, SIRT3, CBY2, ENSG00000259144, AATBC, RWDD4, UQCC4, IL6R-AS1, EIF1B, PLK2, ENSG00000250790, MAP3K2,
BRD9, TLE2, LRRC8C-DT, PALS2, DENND3, TLNRD1, KIAA0753, ENSG00000249237, VWA8-AS1, ENSG00000238257, ACADVL, LINC02608, EIF3G, GOLGA4, ATP2A2, TRPM7, SNAPC4, MAP4K3, FAM78A, HP1BP3, AHCY, ZNF684, DNHD1, C3orf70, ENSG00000230216,
AC073655.2, CFAP161, BTN3A3, GRAMD1A, BLMH, AC111170.2, ENSG00000271192, FTH1, C2CD3, AUTS2, DDIT4, AC243967.3, MAP3K2-DT, ZNF562, WSB2, NUP107, SNORD36A, ENSG00000271581, SMIM29, DUSP28, AC130371.1, HCRTR1, HECTD1, NCOR1, LOC124900558,
GLDC, AC010335.1, LINC01145, FAM114A2, LINC02984, LIPT2, LHX2, GPAT3, AC124283.1, SYCE3, ENSG00000261717, ZNF503-AS2, AL020996.1, HMSD, ZZEF1, PDE6B, ENSG00000283189, PFKM, ENSG00000267282, NAT10, HNRNPUL1, HM13-IT1, MAPT, RAB32, ENSG00000275625,
NUP93, ENSG00000223725, MOCS2-DT, RNU6-220P, ATP2A1, AL645608.8, SNORA80A, CBFA2T3, LINC02363, H3C12, KIAA0825, WIPF2, PRR4, ZBTB41, AC015853.2, PPP2R2B, TBC1D8B, B4GAT1, EHD4, ZNF628, LINC01480, EIF2AK2, MIR95, CTDSP2, ZC3H6,
PPEF1, MYF6, ENSG00000184220, RBBP6, C7orf25, APC, DPM3, LRRC34, KCTD5, LINC01531, PACS2, AC015813.1, PSCA, LDHA, MINDY3, PSMA3, AL035420.3, MTSS2, ENSG00000273049, ZSCAN16-AS1, DENND4C, LST1, IP6K2, ENSG00000267110, ENSG00000214999,
ENSG00000237092, ZNF37A, EGOT, CFL1, VAMP8, USP2, RIPOR1, ESCO2, USP14, MIR4479, ENSG00000232874, LYPLAL1, ZYG11B, LRRC51, PDPR, ADCK5, MIR1470, ENSG00000116957, ABHD14B, ENSG00000251317, IGHV5-78, NRIP1, NDST2, LSR, MAP7D1,
MAP2K6, TMEM238L, GPR85, TMEM64, RGS9BP, AC078814.1, PRPF18, CRLS1, GTF3C2-AS2, NHP2, ALG6, CEACAM21, AC009812.1, ENSG00000248925, SPSB3, LTAP1, CSTF2T, PDILT, INHBA, SIPA1L1, ANKAR, PGAP3, ZC3H7A, SNAP25-AS1, UBA2,
CCDC136, KEAP1, PHF11, DGKE, IL5RA, CENPBD1P, AOC1, KHDC4, ENSG00000235021, GSAP, STAMBP, FBXO42, MED19, KCNIP2-AS1, CEBPD, EPHA5-AS1, SLC35B1, CXXC4, ENSG00000259564, LINC00113, HOMER1, RPF2, RAB2B, HLA-F-AS1, MBNL2,
NBPF3, ENSG00000273432, ORC4, DCUN1D2, TMLHE, LINC00488, TYRO3, STARD3, MSRB1, NBPF15, OSGEP, RCN1, PNISR, ENSG00000242017, MIRLET7I, SLC25A45, LMF2, KAT2B, NUP210, SART3, COX7A2L, ERLIN1, OGFR-AS1, ZNF295-AS1, SRP54,
FXR2, TMEM179, EIF2S2, TMEM186, CYP2U1-AS1, ETFA, ENSG00000260828, RPS3A, ENSG00000283138, COX15, POLG-DT, TFPT, AC022784.3, MSANTD2, RHCE, P4HTM, ENSG00000253445, CHMP2B, PNRC1-DT, AC108693.2, G0S2, STK17B, CUL3, SURF2, CLEC16A,
FILIP1, POLD1, CREBL2, ENSG00000272762, DENND3-AS1, SRGAP2, SPAG5, AC140725.1, THAP3, MIR22HG, ARFGAP3, LNCTAM34A, ZDHHC21, CLIC5, SNORA78, PLEKHA3, RBM12B-DT, LINC02815, TESPA1, VSIG10L, DPH5, AL357314.1, BEGAIN, FBN1-DT, NIFK-AS1,
NUP214, AC023481.1, DPM2, PLXNA2, SELL, TMEM131, SMURF1, SEPTIN10, PPP1R2, NHSL2, TOPORS, HYLS1, NEURL3, SKIC8, EIF1, Z98752.4, LOXL3, C6orf62, SEPTIN7-DT, RTEL1-TNFRSF6B, MIR589, DPP3, PIM2, ENSG00000177418, NRDE2,
PSMD7-DT, AP2S1, MSC, GPR3, STX4, LRRC32, FBXL22, ENSG00000274430, TMEM132A, ZNF266, RASGRP2, MIGA1, MIR3939, C19orf38, ZNF83, NBPF1, NTNG2, BTNL9, UBOX5, H2BC3, ENSG00000215154, ZNF3, ZNF148, SREBF1, ENSG00000272274,
NDUFA12, COPZ2, MUL1, PSENEN, UNC50, ENSG00000227072, MARK2, RNFT2, PLEKHJ1, MIPEPP3, AC068643.1, LINC01298, INTS7, ENSG00000260874, LINC02716, RIGI, B4GALT3, PSMA4, EXOSC3, CD81-AS1, ICAM5, BAHCC1, MTHFSD, HERPUD2, ENSG00000255968,
DCAF8-DT, IKZF2, CEP43, KIAA0930, ENSG00000258529, ENSG00000246627, GATAD2B, MFGE8, SLC2A9, TRIM11, LRIG2-DT, CRACR2A, ANKFY1, STAG1, KLK9, OS9, HDAC5, MIR4749, QARS1, ALDH8A1, IL38, ZMYM3, YJU2, TASOR2, LOC105369147,
SERINC1, TMEM168, ABCB10, H6PD, INTS6L-AS1, MNDA, MTBP, DIO2, UQCC2, LINC03015, TIMM17B, PAM, HCFC2, RPS15, OR2AI1P, ENSG00000282988, MISO1, C6orf47, PLAGL1, LOC124904478, NAPB, LINC01829, ZNF320, CYP1B1-AS1, TCIRG1,
UBE2H, MRPS10, PCDHGA12, AL592071.1, CCNA2, MYORG, ENSG00000231207, UQCR10, RAB15, AC243571.2, TMEM9B, ENSG00000270136, DDAH2, ENSG00000254979, CRIP1, HOXC10, RBM4B, ACLY, AL136982.7, AC010776.2, CATSPERD, DGKZ, EPHB6, HOXA6, RERE,
LINC01784, UBR4, TMEM129, HLA-K, AC007250.1, CINP, GLCE, EPC2, KRT80, RBPJ, AC010542.2, MRPS17, SERBP1, MAD2L1BP, ARFGEF2, PFKFB4, HPS1, PER1, RANBP2, TUBB8P1, TTC3, SORBS2-AS1, THAP6, NUAK1, MIR17HG,
AC104984.1, TRPM1, ENSG00000182109, TSPAN31, SAP18, DCAF16, ENSG00000258384, PPT2-EGFL8, PTBP1, PDXK, CASP1, KIF20A, IFNB1, NAP1L1, NF1, IL23R, ANAPC16, UPP1, NR3C1, SMIM13, PEF1, FAM32A, MIR1207, CTRL, CAMK1D,
KAT8, SLC9B1, CABP1-DT, PDGFRA, DCXR-DT, LINC01800, MRPL15, LLPH, LOC124901449, BCL11A, ZNF142, CHST15, COQ10B, ENSG00000257718, RFKP6, TSR1, GK, NUP153, APOA1, ENSG00000260274, MS4A1, CDC42SE1, ZNF791, MPHOSPH8, CPB2-AS1,
TBC1D1, P3H3, LOC101929532, USP2-AS1, ENSG00000271484, ATG14, GCA, LINC01871, POU2F1, RUVBL2, ENSG00000233509, HYI-AS1, DLG4, MAF1, MEIS3, ENSG00000258777, ZHX3, GIRGL, RPL13AP26, RPL23AP21, ENSG00000233246, KMT2D, LINC01648, GORASP2, ENSG00000219085,
PCNA, RCN2, TMEM170B, HAR1B, LSG1, LSP1, MRM1, SMIM20, TRMT10C, ENSG00000256591, ENSG00000275386, SPACA3, LAPTM4A, KLF5, PIERCE1, ENSG00000281880, B9D1, CRHR1, THEM6, SAT2, NAB1, HYAL2, TRIM16, ENSG00000272888, ENSG00000240875,
NFE2L1-DT, ENSG00000231884, DNTTIP1, GPSM3, ENSG00000259595, AMZ2, CYBC1, MIR203B, LILRA2, RNVU1-32, ZSCAN25, ERICH6, PIK3R4, HACD2, SUPT20H, GCLC, FAF2, GBF1, BEX3, REPIN1, ZZZ3, FXN, ZNF787, SLC71A1, KLF10,
VGLL4, RN7SL189P, ENSG00000250488, CORO7, TMEM220-AS1, CHSY1, HDAC7, TSPAN10, PDE11A, ENSG00000267321, DERL1, ENSG00000235058, HDAC4, KAT6B, INSR, ENSG00000273674
